Organism: Homo sapiens
Source: Enrichr library Rare Diseases AutoRIF Gene Lists
Set type: genes associated with a disease
Resource: https://amp.pharm.mssm.edu/geneshot/

Genes (41):
DOCK8, LAT, CLN3, MACROD2, DRD2, CUL3, KLF15, FAS, MAMLD1, PRRT2, ATR, DRD1, RHO, SHANK3, CA1, HP, PCM1, BAZ2B, CD247, EHMT1, MBD5, DLD, MARCO, GRM5, DMD,
KANK1, EFEMP1, ZAP70, ATP2A1, MSN, VIP, RHOA, SORBS1, GRM7, ZNF44, ACP6, KCTD13, FOS, NRXN1, MAPK3, MVP

Gene set: 16p11.2 deletion syndrome
